Plasmodium falciparum isolate WELLCOME: curated Gene Ontology annotations
Source: UniProt-GOA
Evidence codes: EXP inferred from experiment; ISS sequence or structural similarity

cytoplasm (cellular component, GO:0005737)
- CSP (Circumsporozoite protein): located in, ISS

extracellular region (cellular component, GO:0005576)
- MSP1 (Merozoite surface protein 1): located in, EXP PMID:2995820

plasma membrane (cellular component, GO:0005886)
- MSP1: located in, EXP PMID:20735778; located in, ISS
- CSP: located in, ISS

symbiont-containing vacuole (cellular component, GO:0020003)
- P13821 (S-antigen protein): located in, ISS

vacuolar membrane (cellular component, GO:0005774)
- MSP1: located in, ISS
